Phenotype: gut endothelial cell
Species: Danio rerio
Database: ZFIN single-gene phenotypes, by affected structure or process
Identifier: ZFA:0009078
Synonyms: gut endothelial cells
Parent terms: is a anatomical entity; is a columnar/cuboidal epithelial cell; is a endothelial cell; part of gut
Aspect: zebrafish anatomy

Genes whose perturbation gives this phenotype (3):
- meis3 (myeloid ecotropic viral integration site 3): (absent) AB + MO1-meis3 ZDB-PUB-150912-13
- mtor (mechanistic target of rapamycin kinase): (morphology) WT + MO1-mtor ZDB-PUB-070210-1
- raptor: (morphology) WT + MO1-raptor ZDB-PUB-070210-1; (decreased size) WT + MO1-raptor ZDB-PUB-070210-1
